PRPS2
Homo sapiens, miEAA, NPInter mature

microRNAs (26):
- hsa-miR-570-3p
- hsa-miR-340-3p
- hsa-miR-548d-3p
- hsa-miR-485-3p
- hsa-miR-548h-5p
- hsa-miR-548i
- hsa-miR-212-3p
- hsa-miR-374a-3p
- hsa-miR-559
- hsa-miR-548w
- hsa-miR-132-3p
- hsa-miR-944
- hsa-miR-548j-5p
- hsa-miR-16-1-3p
- hsa-miR-483-3p
- hsa-miR-548a-5p
- hsa-miR-548u
- hsa-miR-3140-3p
- hsa-miR-607
- hsa-miR-548b-3p
- hsa-miR-3156-5p
- hsa-miR-548c-3p
- hsa-miR-1284
- hsa-miR-524-3p
- hsa-miR-545-3p
- hsa-miR-374b-3p
